Fetal brain disruption sequence
Homo sapiens, Enrichr library Rare Diseases GeneRIF Gene Lists

Set type: genes associated with a disease
Resource: https://www.ncbi.nlm.nih.gov/gene/about-generif

Genes (15):
CHD8, COL1A2, CREB1, DLG2, FLNA, HEYL, KDM1A, KIF14, NDE1, NEXMIF, NKAIN2, PPARGC1A, RAB40AL, RBFOX1, TCTN3
